dfna5
Homo sapiens, Harmonizome dataset GeneRIF Biological Term Annotations

deafness, autosomal dominant 5. Hearing impairment is a heterogeneous condition with over 40 loci described. The protein encoded by this gene is expressed in fetal cochlea, however, its function is not known. Nonsyndromic hearing impairment is associated with a mutation in this gene. Three transcript variants encoding two different isoforms have been found for this gene. [provided by RefSeq, Jul 2008] (NCBI Entrez Gene Database, 1687)

Set type: biological term
Association: gene-biological term associations from literature-supported statements describing functions of genes
Measurement: association by literature curation

Genes (2):
GSDME, TP53
